# epithelial structure maintenance

Organism: Mus musculus
Source: Gene Ontology annotations
Aspect: biological process
Evidence codes: IBA biological aspect of ancestor; IDA direct assay; IEA electronic annotation; IGI genetic interaction; IMP mutant phenotype; ISO sequence orthology; ISS sequence or structural similarity

A tissue homeostatic process required for the maintenance of epithelial structure.

Genes annotated directly (13):
- Cracd (capping protein inhibiting regulator of actin): involved in, IMP PMID:30361697
- Crocc (ciliary rootlet coiled-coil, rootletin): acts upstream of or within, IMP (occurs in tracheal epithelial cell; occurs in trachea) PMID:15870283
- Cxadr (coxsackie virus and adenovirus receptor): involved in, ISS; ISO
- Dlg1 (discs large MAGUK scaffold protein 1): involved in, ISS
- Ildr1 (immunoglobulin-like domain containing receptor 1): involved in, IDA PMID:23239027
- Ldb1 (LIM domain binding 1): acts upstream of or within, IGI with Ldb2 (occurs in cornea epithelium) PMID:17991461 | involved in, IEA
- Ldb2 (LIM domain binding 2): acts upstream of or within, IGI with Ldb1 (occurs in cornea epithelium) PMID:17991461 | involved in, IEA
- Lsr (lipolysis stimulated lipoprotein receptor): involved in, IDA PMID:23239027
- Mks1 (MKS transition zone complex subunit 1): acts upstream of or within, IMP (occurs in metanephros) PMID:19776033; IMP (occurs in metanephros) PMID:21045211; IMP (occurs in metanephros) PMID:23454480
- Piwil4 (piwi-like RNA-mediated gene silencing 4): involved in, ISS; ISO
- Pkp3 (plakophilin 3): involved in, IMP PMID:26173741
- Scrib (scribbled planar cell polarity): involved in, ISS
- Srf (serum response factor): acts upstream of or within, IMP PMID:20047077

Genes annotated directly: involved in, IBA (5):
Fras1, Frem1, Frem2, Frem3, Prrc1

Further genes annotated to more specific terms (23):
Ahr, Arnt, Hspb1, Htr4, Il10ra, Il17a, Inava, Muc13, Muc2, Muc4, Nod2, Pbld1, Pbld2, Rbp4, Sox9, Strap, Tff1, Tff2, Tff3, Tlr4, Tlr9, Vsig1, Zfp830

Identifier: GO:0010669
Parent terms: is a tissue homeostasis
Child terms with annotated genes: maintenance of gastrointestinal epithelium (24)
